Set: hsa-miR-4674
Species: Homo sapiens
Database: Harmonizome dataset TargetScan Predicted Nonconserved microRNA Targets
Link: http://www.targetscan.org/cgi-bin/targetscan/vert_70/targetscan.cgi?mirg=hsa-miR-4674
Set type: microRNA
Association: target gene-microRNA associations predicted using nonconserved miRNA seed sequences
Measurement: association by computational motif search

Genes (492):
TXNL4B, COMMD7, ZNF233, FBXO25, DENND1C, PDCD2, ZIC3, EFCC1, DEPDC4, RTN4IP1, ARMC10, RSKR, HASPIN, PTPN20, TICRR, CLMP, NWD1, CNPY3, KRT10-AS1, TBX1, SPG7, TM4SF18, FAM3D, P2RY6, NRSN2,
JAK1, CTPS2, L1TD1, BPHL, SGO2, NEK11, CFAP184, IRAK3, STAT5A, WNT3A, ZNF660, SNX22, SSC4D, NAAA, MBP, DTHD1, MCTP2, ABCC1, CIMAP2, CEP57, POU4F2, OTX1, DCAF17, RTN1, RAB33B,
HEYL, SRD5A3, TCF19, ENSA, C7orf33, MEF2A, ZFP28, SLC66A2, ZNF48, MARCHF4, IFIT2, QPRT, RTL4, CISD3, ZNF584, TIMCC, USP2, TAP2, SKIDA1, ITSN1, FLNB, MTNR1B, HIP1R, SWI5, TYRO3,
CD8A, TMEM268, ARL11, HACD3, SLC4A1, CYP4F11, FCGR2A, GABRP, FBXO27, ATP8B3, ADGRF2P, JMJD6, DPYSL5, BTN2A1, GPRIN1, FGF12, RACGAP1, NUAK1, MOGAT3, KRT76, UBQLNL, TFAP2B, SLC39A1, NINJ1, MTCL2,
LRTOMT, CLCN5, PRELP, PDE4DIP, PPBP, SPDEF, CEP126, WARS2, COMT, ARFIP2, RBM41, PLB1, MAML1, HCFC1R1, MBD3, EPHA10, CHRNA2, KLK2, CASP10, HS1BP3, STX12, JAK3, GBP4, MICAL3, EIF2B1,
TMPRSS13, FAM120AOS, FAM53B, DUSP7, ZNF578, FKBP4, KY, TMEM236, C16orf82, ALDH1L2, RHOBTB2, SP100, RBM27, TAF9B, INTS9, WIZ, CELSR1, RAB36, ZNF827, MYO18A, CHD5, GPR87, DNAL1, LONRF3, RAVER1,
FIZ1, PDE2A, TOR1A, ARSD, FNDC4, TMEM92, PRDM4, FREM3, RRH, NR2C1, DENND4B, BCL6B, KLF3, ESRP2, XPNPEP2, HHLA2, PCDHGC4, PCDHGC5, GBA1, DRD1, PCDHGA5, PCDHGC3, RCBTB1, PCDHGA4, ACADM,
PCSK1, PFKFB4, PCDHGA11, PCDHGA12, PCDHGA10, YEATS2, XAF1, PCDHGA6, RABGEF1, ZNF865, FBXW5, PCDHGB2, PCDHGB1, PCDHGB7, PCDHGB6, PCDHGA9, PCDHGB5, PCDHGB4, ALOXE3, PCDHGA7, LONRF2, PCDHGA3, PCDHGB3, PCDHGA2, PCDHGA1,
PCDHGA8, CD300LF, PIGT, TRAF1, DUSP2, DPH3P1, SAMD10, ADAMTSL2, NKX2-3, CCDC120, GABRA1, GIP, EIF3C, CNTN2, ZNF563, TNFSF13B, MYO18B, DAZAP2, CEP43, KIF3C, FOXRED2, NONO, MXD3, SNCG, ARHGEF9,
NBR1, EIF3CL, ZNF134, SPECC1, ZNF292, ZNF875, BBS1, PRDM1, OLR1, KLK13, GON4L, ZNF629, RUFY3, NCBP2, ZNF696, ATG13, IBA57, RAB40C, FAN1, SLC6A8, SPOCK1, TBC1D12, ZBTB8B, DCLRE1B, BARD1,
DPH3, RNGTT, POP4, PAXIP1, KRTAP4-9, BCAN, VWF, PSTPIP2, TRAK2, DESI2, COL19A1, ZFP42, TTPAL, OSBP2, SSBP3, CALHM5, WDTC1, EYS, MAP1A, ALS2, ALKBH8, TMEM106A, NDC1, SH3KBP1, SFTPB,
KIF13A, KRTAP4-11, FBLN1, BDH2, UBE2J1, CNPY4, SMAD1, SPRED1, EID2, PTPRB, TMEM11, CDC42EP3, VPS45, TMEM65, RELB, PCYT2, USP9Y, MCUR1, SRPK1, ASB7, DHFR, SHQ1, PRSS8, ELAPOR2, TOR3A,
CEP44, RALB, GXYLT1, SETD5, MMP16, KRTAP4-7, POFUT1, ASCL4, EPM2A, SDK2, NAA40, RTKN2, SEM1, KRTAP4-8, SIAE, CBR4, SNAP47, AKT3, RASL11B, PTHLH, UVSSA, IL11RA, SPAG7, SOX1, VAT1L,
TSPYL4, BLTP2, MAP3K9, LCE2A, MAVS, RBP7, KIR2DS1, SAV1, TPM1, ZNF425, ATP5MF-PTCD1, OAS2, ABCC10, CEMIP, BDKRB2, PTCD1, CYP1A2, DUOX1, TOMM34, KIR2DS2, SBF2, PCBP2, COL17A1, ENPP6, MRRF,
BCAS1, LONP2, TTC1, SCARA5, KIR2DS4, DCAF4, ST6GAL1, WDPCP, UBE2Q2, UBQLN4, SS18L2, TNS2, PDZD7, ATAT1, SRXN1, STAG3L2, PPFIA4, RGMB, ADCY4, APOBEC3C, R3HDM1, ZC2HC1A, SCUBE1, BTN3A1, STAG3L3,
MTMR12, YWHAH, CRBN, NECTIN2, SAMD12, CHST10, KCNG4, TRIM68, PTPN5, PODNL1, ICAM4, APOBEC3D, GFM1, PPP1R37, GPR68, UBXN10, BEST4, HTR3B, RELA, POLR1C, ZNF782, GTSE1, ZNF781, ALDH6A1, CHAC1,
NXNL1, ROBO3, SULT1A1, ADAMTS2, GDE1, STOML1, POLD4, TXK, GP6, COL22A1, RASSF10, DDO, LAMC1, MYBL2, TRUB2, CUBN, KIR3DS1, BUD13, ATP6V1E2, STAMBP, HTR2A, ATG4C, KLHL27, SMYD4, RAX2,
MARCHF1, BIRC3, ARHGEF15, CZIB, KRTAP2-1, SLC38A12, SLFN5, RALGPS2, AMACR, NFATC2IP, SMARCE1, ZNF714, C10orf53, RINL, PCSK6, CRABP2, KDR, HADHA, SLA, ITPKB, PRR16, DHFR2, AFAP1L1, CIAPIN1, ZNF500,
EFCAB5, PANX1, DCLRE1C, HEMK1, SLC31A2, ADCY2, KCNE3, NPL, RASSF1, CCNE1, SMAD4, PTPRH, SYT9, SLC25A14, MPP3, CCDC70, CRLS1, HTR4, RAD52, MECR, NDRG3, ARB2A, AKIRIN1, PRSS46P, RIPOR2,
CD1B, TTC14, DNAJC21, SPMIP2, HSDL1, USP9X, CDC42BPA, ZNF248, PEF1, DIDO1, IL6ST, UBXN6, MMP19, NELL2, CCNB1IP1, USP39, NCCRP1
